# itacitinib

Organism: Homo sapiens
Source: Probes & Drugs

Targets (7):
- AXL (AXL receptor tyrosine kinase): biochemical pActivity 6.52
- JAK1 (Janus kinase 1): inhibitor; biochemical pActivity 8.3; cellular pActivity 7.57; drug target
- JAK2 (Janus kinase 2): inhibitor; biochemical pActivity 7.0; cellular pActivity 7.12
- JAK3 (Janus kinase 3): biochemical pActivity 5.7
- MERTK (MER proto-oncogene, tyrosine kinase): biochemical pActivity 6.52
- TYK2 (tyrosine kinase 2): biochemical pActivity 6.1
- TYRO3 (TYRO3 protein tyrosine kinase): biochemical pActivity 6.12
